PMC6938365-pone.0226733.s020.txt--CTCF CTCF
Homo sapiens, Enrichr library Rummagene transcription factors

Study: PMC6938365
Set type: gene sets mined from supplementary tables of open-access papers
Resource: https://rummagene.com/

Genes (78):
- CYP46A1 (cytochrome P450 family 46 subfamily A member 1)
- RALYL (RALY RNA binding protein like)
- ITPR1 (inositol 1,4,5-trisphosphate receptor type 1)
- GPC3 (glypican 3)
- ANKH (ANKH inorganic pyrophosphate transport regulator)
- XXYLT1 (xyloside xylosyltransferase 1)
- LRIG1 (leucine rich repeats and immunoglobulin like domains 1)
- IQGAP2 (IQ motif containing GTPase activating protein 2)
- KIFC3 (kinesin family member C3)
- KCNK4 (potassium two pore domain channel subfamily K member 4)
- BCL6 (BCL6 transcription repressor)
- CDH11 (cadherin 11)
- LRRC73 (leucine rich repeat containing 73)
- TNXB (tenascin XB)
- ZHX2 (zinc fingers and homeoboxes 2)
- NHLH1 (nescient helix-loop-helix 1)
- SYNPR (synaptoporin)
- SLC2A13 (solute carrier family 2 member 13)
- RAB26 (RAB26, member RAS oncogene family)
- CLDN10 (claudin 10)
- ST6GALNAC3 (ST6 N-acetylgalactosaminide alpha-2,6-sialyltransferase 3)
- ZBTB34 (zinc finger and BTB domain containing 34)
- CRIM1 (cysteine rich transmembrane BMP regulator 1)
- HPCA (hippocalcin)
- FNDC5 (fibronectin type III domain containing 5)
- MAP2K6 (mitogen-activated protein kinase kinase 6)
- RREB1 (ras responsive element binding protein 1)
- SNTG2 (syntrophin gamma 2)
- CALML4 (calmodulin like 4)
- PLCXD2 (phosphatidylinositol specific phospholipase C X domain containing 2)
- NOG (noggin)
- SYT17 (synaptotagmin 17)
- MRO (maestro)
- NRSN2 (neurensin 2)
- WNT4 (Wnt family member 4)
- CDH13 (cadherin 13)
- FMNL1 (formin like 1)
- OSBPL3 (oxysterol binding protein like 3)
- IL16 (interleukin 16)
- ITGA11 (integrin subunit alpha 11)
- PPP1R1B (protein phosphatase 1 regulatory inhibitor subunit 1B)
- CCDC85C (coiled-coil domain containing 85C)
- SMARCD2 (SWI/SNF related BAF chromatin remodeling complex subunit D2)
- CDKN1C (cyclin dependent kinase inhibitor 1C)
- ADCY8 (adenylate cyclase 8)
- PIP5K1B (phosphatidylinositol-4-phosphate 5-kinase type 1 beta)
- EFTUD2 (elongation factor Tu GTP binding domain containing 2)
- RAP1GAP2 (RAP1 GTPase activating protein 2)
- DAPK1 (death associated protein kinase 1)
- GRM2 (glutamate metabotropic receptor 2)
- AJAP1 (adherens junctions associated protein 1)
- TUT1 (terminal uridylyl transferase 1, U6 snRNA-specific)
- KLHL14 (kelch like family member 14)
- TNFRSF21 (TNF receptor superfamily member 21)
- B3GAT2 (beta-1,3-glucuronyltransferase 2)
- FAT1 (FAT atypical cadherin 1)
- TPD52L1 (TPD52 like 1)
- FAM43A (family with sequence similarity 43 member A)
- EXTL1 (exostosin like glycosyltransferase 1)
- TNXA (tenascin XA (pseudogene))
- LMO2 (LIM domain only 2)
- MTUS2 (microtubule associated scaffold protein 2)
- SIDT1 (SID1 transmembrane family member 1)
- CRTAC1 (cartilage acidic protein 1)
- ADAM11 (ADAM metallopeptidase domain 11)
- MTHFD1L (methylenetetrahydrofolate dehydrogenase (NADP+ dependent) 1 like)
- ITGB4 (integrin subunit beta 4)
- PKIB (cAMP-dependent protein kinase inhibitor beta)
- ALKBH2 (alkB homolog 2, alpha-ketoglutarate dependent dioxygenase)
- SLC22A3 (solute carrier family 22 member 3)
- GDF10 (growth differentiation factor 10)
- ADRA1D (adrenoceptor alpha 1D)
- DOCK9 (dedicator of cytokinesis 9)
- CNIH2 (cornichon family AMPA receptor auxiliary protein 2)
- PTPRD (protein tyrosine phosphatase receptor type D)
- GRB14 (growth factor receptor bound protein 14)
- BOC (BOC cell adhesion associated, oncogene regulated)
- CSAD (cysteine sulfinic acid decarboxylase)
